GO term: monoatomic ion transport
Species: Candida albicans SC5314
Database: Gene Ontology annotations
Description: The directed movement of a monoatomic ion into, out of or within a cell, or between cells, by means of some agent such as a transporter or pore. Monatomic ions (also called simple ions) are ions consisting of exactly one atom.
Identifier: GO:0006811
Parent terms: is a transport
Child terms with annotated genes: monoatomic cation transport (103); monoatomic anion transport (23); monoatomic ion transmembrane transport (71)
Aspect: biological process
Evidence codes: IEA electronic annotation

Genes annotated directly: acts upstream of or within, IEA (6):
CAALFM_C109470CA, CAALFM_C306710WA, FET31, FET33, FET99, YVC1

Further genes annotated to more specific terms (120):
PMA1 VMA5 CAALFM_C113490CA CFL1 SMF12 ENA2 CAALFM_C203530WA FRE9 CAALFM_C604370WA CFL11 VMA7 SIT1 CAALFM_CR03730CA ALR1 DAL5 SEO1 VPH1 FRE3 PMR1 CAALFM_CR07300WA FRP2 DAL7 PRA1 CAALFM_C602650CA CAALFM_C404230WA
ATP9 VMA11 CFL2 TFP1 CAALFM_C702000CA SUL2 NAD4 ATP2 DAL9 CAALFM_CR01220WA FRP1 VMA4 ZRT101 CAALFM_C113280CA SMF11 FRE10 DAL8 HAK1 CAALFM_C300390WA CRP1 RCH1 CCC2 GEF2 CAALFM_C704160WA MRS2
CAALFM_C406770WA MNR2 ZRT2 CTR2 SMF13 DAL52 FLC1 CNH1 ALS3 ATX1 CAALFM_C700430WA FTH1 CAALFM_C406370CA VMA10 VMA6 CTR1 NAD5 CFL5 MRS4 FLC3 VMA13 CAALFM_C104980CA ENA21 FLC2 STV1
CFL4 GDT1 POR1 CAALFM_C700270WA TRK1 NHX1 CAALFM_C111020WA CAALFM_CR06230WA SMF3 CAALFM_C109780CA FET3 ZRC1 ATP1 PMC1 CAALFM_CR06790CA VCX1 FIG1 CAALFM_C210720CA IRF1 CAALFM_C110750CA FESUR1 CAALFM_CR10770WA TOK1 FTR1 CAALFM_C304360WA
CAALFM_C400820WA TNA1 VMA2 CAALFM_CR06870CA CAALFM_CR10800CA CUP5 MID1 CAALFM_C204750WA FTH2 ZRT3 CAALFM_C602150CA ZCF20 FTR2 FRE7 CCH1 CAALFM_C301680CA CSA2 CAALFM_C701990CA FET34 MNN2
